# regulation of epidermis development

Organism: Canis lupus familiaris
Source: Gene Ontology annotations
Aspect: biological process
Evidence codes: IEA electronic annotation

Any process that modulates the frequency, rate or extent of epidermis development.

Genes annotated directly (1):
- SGPP1 (sphingosine-1-phosphate phosphatase 1): involved in, IEA

Further genes annotated to more specific terms (34):
KDF1, PKP1, SRSF6, KLF7, ZBED2, TNK2, EXTL3, MACROH2A2, MACROH2A1, BMP4, ZFP36L1, NUMA1, DSG1, ERRFI1, MAFF, OVOL3, PRKCH, OVOL2, KRT2, GDF3, KRT84, SULT2B1, MAFG, DSP, SHOC2,
CYP27B1, KRT10, TMEM79, SFRP4, COPS3, VDR, ZFP36, MED1, TRIM16

Identifier: GO:0045682
Synonyms: regulation of epidermal development
Parent terms: is a regulation of developmental process
Regulates: regulates epidermis development
Child terms with annotated genes: regulation of epidermal cell differentiation (32); negative regulation of epidermis development (4); positive regulation of epidermis development (20)
